Compound: CLOXACILLIN SODIUM
Species: Homo sapiens
Database: Probes & Drugs

Targets (6):
- PBPA: inhibitor; drug target
- AMPC: biochemical pActivity 6.45
- MECA: inhibitor; drug target
- PBP4: inhibitor; drug target
- PBP2: inhibitor; drug target
- PBPF: inhibitor; drug target
